Organism: Canis lupus familiaris
Source: Gene Ontology annotations
Aspect: biological process
Evidence codes: IEA electronic annotation

Genes annotated directly (1):
- TRAF2 (TNF receptor associated factor 2): involved in, IEA

GO term: TORC1 complex assembly
The aggregation, arrangement and bonding together of a set of components to form a TORC1 complex.
Identifier: GO:1905669
Synonyms: nutrient sensitive complex assembly; nutrient sensitive complex formation; rapamycin and nutrient-sensitive TOR complex assembly; rapamycin and nutrient-sensitive TOR complex formation; TOR complex 1 assembly; TOR complex 1 formation
Parent terms: is a protein-containing complex assembly
